Organism: Schizosaccharomyces pombe
Source: PomBase single-locus phenotype annotations

Genes whose perturbation gives this phenotype (1):
- cdc20 (DNA polymerase epsilon catalytic subunit Cdc20): cdc20-M10 (unknown, Not assayed or wild type, Substance quantification) PMID:6943408

Further genes annotated to more specific terms (22):
- mcl1 (DNA polymerase alpha accessory factor Mcl1)
- pop2 (F-box/WD repeat protein Pop2)
- swi1 (replication fork protection complex subunit Swi1)
- rif1 (telomere length regulator Rif1)
- cdc8 (tropomyosin)
- cdc4 (myosin II light chain cdc4)
- mrc1 (claspin)
- cdc11 (SIN component scaffold protein cdc11)
- cdc13 (G2/M B-type cyclin Cdc13)
- rum1 (CDK inhibitor Rum1)
- cdc2 (cyclin-dependent protein kinase Cdk1/Cdc2)
- hsk1 (Dbf4(Dfp1)-dependent protein kinase Hsk1)
- pop1 (cullin 1 adaptor protein Pop1)
- cdc12 (cytokinetic formin Cdc12)
- cul4 (CLRC complex subunit, cullin 4)
- cdc18 (MCM loader)
- rad3 (ATR checkpoint kinase Rad3)
- srw1 (substrate-specific mitotic G1 APC coactivator Srw1/Ste9)
- orc2 (origin recognition complex subunit Orc2)
- hus1 (checkpoint clamp complex protein Hus1)
- cut2 (securin cut2)
- cds1 (replication checkpoint kinase cds1)

Phenotype: abnormal regulation of mitotic DNA replication initiation
A regulation phenotype observed in the vegetative growth phase of the life cycle in which regulation of the initiation of mitotic DNA replication is abnormal.
Identifier: FYPO:0001248
Synonyms: abnormal regulation of mitotic DNA replication initiation during vegetative growth
Parent terms: is a regulation phenotype during vegetative growth; is a abnormal cellular process during vegetative growth; is a abnormal regulation of DNA replication initiation
Child terms with annotated genes: abnormal negative regulation of mitotic DNA replication initiation (16); increased origin firing efficiency (5); decreased origin firing efficiency (2); replication origin firing during mitotic G2 phase (1)
